Organism: Danio rerio
Source: Gene Ontology annotations
Aspect: biological process
Evidence codes: IBA biological aspect of ancestor; IGI genetic interaction; IMP mutant phenotype

Genes annotated directly (2):
- ca2 (carbonic anhydrase 2): acts upstream of or within, IGI with ZFIN:ZDB-MRPHLNO-100517-5, ZFIN:ZDB-MRPHLNO-100517-6 PMID:19915126; IMP PMID:19915126
- cahz (carbonic anhydrase): acts upstream of or within, IGI with ZFIN:ZDB-MRPHLNO-100517-5, ZFIN:ZDB-MRPHLNO-100517-6 PMID:19915126; IMP PMID:19915126 | involved in, IBA

GO term: carbon dioxide transport
The directed movement of carbon dioxide (CO2) into, out of or within a cell, or between cells, by means of some agent such as a transporter or pore.
Identifier: GO:0015670
Parent terms: is a gas transport; is a one-carbon compound transport
